Organism: Homo sapiens
Source: miEAA, GO Annotations indirect mature

microRNAs (23):
hsa-miR-1244, hsa-miR-1285-3p, hsa-miR-193b-3p, hsa-miR-199a-3p, hsa-miR-199b-3p, hsa-miR-222-5p, hsa-miR-3129-5p, hsa-miR-3187-5p, hsa-miR-3606-5p, hsa-miR-3614-5p, hsa-miR-3672, hsa-miR-4714-3p, hsa-miR-4786-5p, hsa-miR-5189-5p, hsa-miR-612, hsa-miR-6500-3p, hsa-miR-661, hsa-miR-6849-3p, hsa-miR-6860, hsa-miR-6864-3p, hsa-miR-769-5p, hsa-miR-936, hsa-miR-939-3p

microRNA set: methylcrotonoyl-CoA carboxylase complex (GO:1905202)
